Organism: Mus musculus
Source: PANTHER Pathway, Enrichment Map gene sets
Note: members projected from human orthologs

Genes (10):
Nme2 Cps1 Nme3 Ctps1 Dscaml1 Nme4 Dhodh Ctps2 Cad Nme1

Pathway: De novo pyrimidine ribonucleotides biosythesis
Identifier: P02740
